# N-terminal peptidyl-glycine N-myristoylation

Organism: Danio rerio
Source: Gene Ontology annotations
Aspect: biological process
Evidence codes: ISS sequence or structural similarity

The myristoylation of the N-terminal glycine of proteins to form the derivative N-myristoyl-glycine.

Genes annotated directly (1):
- nmt2 (N-myristoyltransferase 2): involved in, ISS

Identifier: GO:0018008
Synonyms: N-terminal peptidyl-glycine N-myristylation
Parent terms: is a N-terminal protein myristoylation; is a peptidyl-glycine modification
